GO term: N-acetylglucosaminyl-proteoglycan 4-beta-glucuronosyltransferase activity
Species: Macaca mulatta
Database: Gene Ontology annotations
Description: Catalysis of the reaction: 3-O-{alpha-D-GlcNAc-[(1->4)-beta-D-GlcA-(1->4)-alpha-D-GlcNAc](n)-(1->4)-beta-D-GlcA-(1->3)-beta-D-Gal-(1->3)-beta-D-Gal-(1->4)-beta-D-Xyl}-L-seryl-[protein] + UDP-alpha-D-glucuronate = 3-O-{[(1->4)-beta-D-GlcA-(1->4)-alpha-D-GlcNAc](n+1)-(1->4)-beta-D-GlcA-(1->3)-beta-D-Gal-(1->3)-beta-D-Gal-(1->4)-beta-D-Xyl}-L-seryl-[protein] + H+ + UDP.
Identifier: GO:0050509
Synonyms: N-acetylglucosaminyl-proteoglycan 4-b-glucuronosyltransferase activity
Parent terms: is a glucuronosyltransferase activity
Aspect: molecular function
Evidence codes: IEA electronic annotation

Genes annotated directly (2):
- EXT1 (exostosin glycosyltransferase 1): enables, IEA
- EXT2 (exostosin glycosyltransferase 2): contributes to, IEA | enables, IEA
